negative regulation of cell cycle G1/S phase transition
Sus scrofa, Gene Ontology annotations

Any signaling pathway that decreases or inhibits the activity of a cell cycle cyclin-dependent protein kinase to modulate the switch from G1 phase to S phase of the cell cycle.

Identifier: GO:1902807
Synonyms: down regulation of cell cycle G1/S phase transition; down-regulation of cell cycle G1/S phase transition; downregulation of cell cycle G1/S phase transition
Parent terms: is a negative regulation of cell cycle phase transition; is a regulation of cell cycle G1/S phase transition
Regulates: negatively regulates cell cycle G1/S phase transition
Child terms with annotated genes: negative regulation of G1/S transition of mitotic cell cycle (25)
Aspect: biological process
Evidence codes: IEA electronic annotation; ISS sequence or structural similarity

Genes annotated directly (1):
- TMSB4X (thymosin beta 4 X-linked): involved in, ISS

Genes annotated directly: involved in, IEA (4):
- GPR15LG (G protein-coupled receptor 15 ligand)
- SUSD2 (sushi domain containing 2)
- CDKN2D (cyclin dependent kinase inhibitor 2D)
- APC (APC regulator of WNT signaling pathway)

Further genes annotated to more specific terms (23):
CDKN1C SDE2 RPS27L KANK2 CCL2 DACT1 CDK2AP2 GPNMB RBL1 PLK3 RBL2 CDC73 RB1 CCND1 DCUN1D3 BRD7 MYO16 PRKDC RFWD3 E2F7 INHBA WAC FBXO31
